microRNA set: cellular response to nicotine (GO:0071316)
Species: Mus musculus
Database: miEAA, GO Annotations indirect mature

microRNAs (25):
- mmu-miR-122-5p
- mmu-miR-124-3p
- mmu-miR-125b-5p
- mmu-miR-140-5p
- mmu-miR-146b-5p
- mmu-miR-155-5p
- mmu-miR-1904
- mmu-miR-19a-3p
- mmu-miR-291b-3p
- mmu-miR-296-3p
- mmu-miR-298-5p
- mmu-miR-3067-5p
- mmu-miR-324-3p
- mmu-miR-351-5p
- mmu-miR-425-5p
- mmu-miR-466b-5p
- mmu-miR-466c-5p
- mmu-miR-466o-5p
- mmu-miR-511-3p
- mmu-miR-544-3p
- mmu-miR-568
- mmu-miR-684
- mmu-miR-876-3p
- mmu-miR-876-5p
- mmu-miR-9-5p
